extracellular ligand-gated ion channel activity (GO:0005230)
Caenorhabditis elegans, WormEnrichr library GO Molecular Function 2018

Set type: genes annotated to a Gene Ontology molecular function

Genes (100):
acc-1, acc-2, acc-3, acc-4, acr-10, acr-11, acr-12, acr-14, acr-15, acr-16, acr-17, acr-18, acr-19, acr-2, acr-20, acr-21, acr-23, acr-24, acr-25, acr-3, acr-5, acr-6, acr-7, acr-8, acr-9,
avr-14, avr-15, cup-4, deg-3, des-2, eat-2, exp-1, gab-1, glc-1, glc-2, glc-3, glc-4, lev-1, lev-8, lgc-1, lgc-10, lgc-11, lgc-12, lgc-13, lgc-14, lgc-15, lgc-16, lgc-17, lgc-18, lgc-19,
lgc-20, lgc-21, lgc-23, lgc-24, lgc-25, lgc-26, lgc-27, lgc-28, lgc-29, lgc-30, lgc-31, lgc-32, lgc-34, lgc-35, lgc-36, lgc-37, lgc-38, lgc-39, lgc-4, lgc-40, lgc-41, lgc-42, lgc-43, lgc-44, lgc-45,
lgc-46, lgc-47, lgc-48, lgc-49, lgc-5, lgc-50, lgc-51, lgc-52, lgc-53, lgc-54, lgc-55, lgc-56, lgc-57, lgc-58, lgc-6, lgc-7, lgc-8, lgc-9, mod-1, pbo-5, pbo-6, unc-29, unc-38, unc-49, unc-63
